GO term: negative regulation of protein localization to nucleus
Organism: Homo sapiens
Source: Gene Ontology annotations
Aspect: biological process
Evidence codes: IBA biological aspect of ancestor; IDA direct assay; IEA electronic annotation; IGI genetic interaction; IMP mutant phenotype; ISS sequence or structural similarity
Any process that stops, prevents or reduces the frequency, rate or extent of protein localization to nucleus.
Identifier: GO:1900181
Synonyms: down regulation of protein localisation to nucleus; down regulation of protein localization in cell nucleus; down regulation of protein localization in nucleus; down regulation of protein localization to nucleus; down-regulation of protein localisation to nucleus; down-regulation of protein localization in cell nucleus
Parent terms: is a regulation of protein localization to nucleus; is a negative regulation of protein localization
Regulates: negatively regulates protein localization to nucleus
Child terms with annotated genes: negative regulation of protein import into nucleus (14); negative regulation of protein localization to nucleolus (2)

Genes annotated directly (16):
- APP (amyloid beta precursor protein): involved in, IGI with WNT3A (occurs in neuron; has input CTNNB1) PMID:18234671
- CLDN18 (claudin 18): involved in, ISS
- CTNNA1 (catenin alpha 1): involved in, ISS; IEA
- GSK3B (glycogen synthase kinase 3 beta): involved in, ISS
- ILRUN (inflammation and lipid regulator with UBA-like and NBR1-like domains): involved in, IMP PMID:29802199; IBA
- LATS1 (large tumor suppressor kinase 1): involved in, IMP (has input TAFAZZIN) PMID:20412773; ISS; IEA
- LATS2 (large tumor suppressor kinase 2): involved in, ISS; IEA
- LILRB4 (leukocyte immunoglobulin like receptor B4): involved in, IDA (has input FOSB; part of negative regulation of T cell receptor signaling pathway; has input FOS; part of negative regulation of T cell receptor signaling pathway) PMID:22387553
- MARK3 (microtubule affinity regulating kinase 3): involved in, IDA (has input MITF; part of negative regulation of protein localization to nucleus) PMID:16822840
- MFHAS1 (multifunctional ROCO family signaling regulator 1): involved in, IMP PMID:28609714
- MTOR (mechanistic target of rapamycin kinase): involved in, IDA (has input TFEB) PMID:22343943; IDA (has input TFEB) PMID:22576015; IDA (has input TFEB) PMID:22692423; IDA PMID:24448649; 2 more
- OTUD7B (OTU deubiquitinase 7B): involved in, IDA (has input RELA) PMID:21097510
- SIN3A (SIN3 transcription regulator family member A): involved in, IMP PMID:22783022
- TMEM98 (transmembrane protein 98): involved in, IEA
- TRIM40 (tripartite motif containing 40): involved in, IDA (has input RELA) PMID:21474709
- YWHAZ (tyrosine 3-monooxygenase/tryptophan 5-monooxygenase activation protein zeta): involved in, IDA (part of negative regulation of innate immune response; has input TFEB) PMID:35662396; IDA (part of negative regulation of innate immune response) PMID:35662396; IDA PMID:35662396

Complexes and other annotated entities (1):
- hsa-miR-155-5p: acts upstream of, IMP (has input RELA; occurs in macrophage derived foam cell; part of cellular response to low-density lipoprotein particle stimulus) PMID:21030878

Further genes annotated to more specific terms (16):
APOD CABP1 CD36 CHP1 COPS9 FERMT1 MDFIC NFKBIA POLR1A RAB23 SIRT6 SUFU SUMO1 UFM1 YWHAB YWHAE
